Baz1a (bromodomain adjacent to zinc finger domain 1A)
Mus musculus, RegNetwork

Targets (3):
- Foxp3 (forkhead box P3)
- Smarca1 (SNF2 related chromatin remodeling ATPase 1)
- Smarca5 (SNF2 related chromatin remodeling ATPase 5)
